Organism: Mus musculus
Source: Gene Ontology annotations
Aspect: cellular component
Evidence codes: IBA biological aspect of ancestor; IDA direct assay; IEA electronic annotation; ISO sequence orthology

Genes annotated directly (4):
- Ermn (ermin, ERM-like protein): is active in, IBA | located in, IDA (part of oligodendrocyte; part of medulla oblongata) PMID:16421295; IDA (part of oligodendrocyte; part of spinal cord) PMID:16421295; IDA (part of oligodendrocyte; part of cerebellum) PMID:16421295; IEA; 1 more
- Mbp (myelin basic protein): is active in, IBA | located in, IDA (part of oligodendrocyte; part of brainstem) PMID:16421295
- Pard3 (par-3 family cell polarity regulator): located in, IDA PMID:21949390
- Tubb4a (tubulin, beta 4A class IVA): located in, IDA (part of oligodendrocyte; part of medulla oblongata) PMID:16421295; IDA (part of oligodendrocyte; part of spinal cord) PMID:16421295; IDA (part of oligodendrocyte; part of cerebellum) PMID:16421295

GO term: internode region of axon
An axon part that is located between the nodes of Ranvier and surrounded by compact myelin sheath.
Identifier: GO:0033269
Synonyms: internode
Parent terms: is a cellular anatomical structure; part of main axon
